von Willebrand factor, type A
Caenorhabditis elegans, WormEnrichr library InterPro Domains 2019

Set type: genes whose proteins contain a domain or belong to a family

Genes (10):
clec-160 cpna-1 cpna-2 dig-1 irg-7 mua-3 mup-4 nra-1 rpn-10 unc-36
